Organism: Rattus norvegicus
Source: miEAA, miRWalk GO mature

microRNAs (1):
- rno-miR-146a-5p

microRNA set: GO0045415 negative regulation of interleukin 8 biosynthetic process
